Organism: Macaca mulatta
Source: Gene Ontology annotations
Aspect: biological process
Evidence codes: IEA electronic annotation

Genes annotated directly (1):
- CNTNAP1 (contactin associated protein 1): involved in, IEA

GO term: protein localization to juxtaparanode region of axon
Any process in which a protein is transported to, or maintained at, the juxtaparanode region of an axon.
Identifier: GO:0071205
Synonyms: protein localisation to juxtaparanode region of axon
Parent terms: is a protein localization to axon
